microRNA set: Endothelium vascular
Species: Homo sapiens
Database: miEAA, MNDR precursor

microRNAs (413):
hsa-let-7b, hsa-let-7c, hsa-let-7d, hsa-let-7e, hsa-let-7g, hsa-let-7i, hsa-mir-100, hsa-mir-106a, hsa-mir-106b, hsa-mir-107, hsa-mir-10a, hsa-mir-10b, hsa-mir-1179, hsa-mir-1180, hsa-mir-1181, hsa-mir-1183, hsa-mir-1202, hsa-mir-1207, hsa-mir-122, hsa-mir-1224, hsa-mir-1227, hsa-mir-1228, hsa-mir-1229, hsa-mir-1231, hsa-mir-1234,
hsa-mir-1236, hsa-mir-1245a, hsa-mir-1245b, hsa-mir-1246, hsa-mir-1247, hsa-mir-1249, hsa-mir-1256, hsa-mir-1258, hsa-mir-125a, hsa-mir-126, hsa-mir-1260a, hsa-mir-1266, hsa-mir-127, hsa-mir-1271, hsa-mir-1273c, hsa-mir-1275, hsa-mir-1286, hsa-mir-1287, hsa-mir-1290, hsa-mir-1293, hsa-mir-1296, hsa-mir-1297, hsa-mir-1299, hsa-mir-1301, hsa-mir-1303,
hsa-mir-1305, hsa-mir-130a, hsa-mir-130b, hsa-mir-132, hsa-mir-1322, hsa-mir-1323, hsa-mir-133b, hsa-mir-134, hsa-mir-135b, hsa-mir-136, hsa-mir-139, hsa-mir-140, hsa-mir-141, hsa-mir-142, hsa-mir-143, hsa-mir-144, hsa-mir-145, hsa-mir-1469, hsa-mir-146a, hsa-mir-146b, hsa-mir-1471, hsa-mir-147a, hsa-mir-147b, hsa-mir-148a, hsa-mir-148b,
hsa-mir-149, hsa-mir-150, hsa-mir-151a, hsa-mir-151b, hsa-mir-152, hsa-mir-154, hsa-mir-155, hsa-mir-15a, hsa-mir-15b, hsa-mir-17, hsa-mir-181a-2, hsa-mir-181c, hsa-mir-181d, hsa-mir-182, hsa-mir-1827, hsa-mir-183, hsa-mir-185, hsa-mir-186, hsa-mir-187, hsa-mir-188, hsa-mir-18a, hsa-mir-18b, hsa-mir-1909, hsa-mir-190a, hsa-mir-190b,
hsa-mir-191, hsa-mir-1915, hsa-mir-192, hsa-mir-193a, hsa-mir-193b, hsa-mir-195, hsa-mir-196b, hsa-mir-197, hsa-mir-198, hsa-mir-199b, hsa-mir-19a, hsa-mir-200a, hsa-mir-200b, hsa-mir-200c, hsa-mir-202, hsa-mir-204, hsa-mir-205, hsa-mir-208a, hsa-mir-208b, hsa-mir-20a, hsa-mir-20b, hsa-mir-21, hsa-mir-210, hsa-mir-211, hsa-mir-2110,
hsa-mir-212, hsa-mir-214, hsa-mir-215, hsa-mir-216a, hsa-mir-216b, hsa-mir-217, hsa-mir-22, hsa-mir-221, hsa-mir-222, hsa-mir-223, hsa-mir-224, hsa-mir-2355, hsa-mir-23a, hsa-mir-23b, hsa-mir-25, hsa-mir-26b, hsa-mir-27a, hsa-mir-27b, hsa-mir-28, hsa-mir-2861, hsa-mir-296, hsa-mir-297, hsa-mir-298, hsa-mir-299, hsa-mir-29a,
hsa-mir-29c, hsa-mir-300, hsa-mir-301a, hsa-mir-301b, hsa-mir-302a, hsa-mir-302b, hsa-mir-302c, hsa-mir-302d, hsa-mir-302e, hsa-mir-302f, hsa-mir-30a, hsa-mir-30b, hsa-mir-30d, hsa-mir-30e, hsa-mir-31, hsa-mir-3148, hsa-mir-3151, hsa-mir-3163, hsa-mir-3186, hsa-mir-3196, hsa-mir-32, hsa-mir-320a, hsa-mir-320e, hsa-mir-323a, hsa-mir-323b,
hsa-mir-324, hsa-mir-325, hsa-mir-326, hsa-mir-328, hsa-mir-330, hsa-mir-331, hsa-mir-335, hsa-mir-337, hsa-mir-338, hsa-mir-339, hsa-mir-33a, hsa-mir-33b, hsa-mir-340, hsa-mir-342, hsa-mir-345, hsa-mir-346, hsa-mir-34a, hsa-mir-34b, hsa-mir-34c, hsa-mir-361, hsa-mir-362, hsa-mir-363, hsa-mir-365a, hsa-mir-365b, hsa-mir-367,
hsa-mir-369, hsa-mir-370, hsa-mir-371a, hsa-mir-372, hsa-mir-373, hsa-mir-374a, hsa-mir-374b, hsa-mir-375, hsa-mir-376b, hsa-mir-376c, hsa-mir-377, hsa-mir-378a, hsa-mir-378b, hsa-mir-378c, hsa-mir-378e, hsa-mir-378f, hsa-mir-378g, hsa-mir-378h, hsa-mir-378i, hsa-mir-379, hsa-mir-381, hsa-mir-382, hsa-mir-383, hsa-mir-384, hsa-mir-3940,
hsa-mir-409, hsa-mir-410, hsa-mir-411, hsa-mir-421, hsa-mir-422a, hsa-mir-423, hsa-mir-424, hsa-mir-425, hsa-mir-4257, hsa-mir-429, hsa-mir-4306, hsa-mir-431, hsa-mir-432, hsa-mir-433, hsa-mir-448, hsa-mir-449a, hsa-mir-449b, hsa-mir-449c, hsa-mir-450b, hsa-mir-451a, hsa-mir-451b, hsa-mir-452, hsa-mir-454, hsa-mir-455, hsa-mir-483,
hsa-mir-484, hsa-mir-485, hsa-mir-487a, hsa-mir-487b, hsa-mir-488, hsa-mir-489, hsa-mir-490, hsa-mir-491, hsa-mir-492, hsa-mir-493, hsa-mir-494, hsa-mir-495, hsa-mir-497, hsa-mir-498, hsa-mir-499a, hsa-mir-499b, hsa-mir-500a, hsa-mir-500b, hsa-mir-501, hsa-mir-502, hsa-mir-503, hsa-mir-504, hsa-mir-505, hsa-mir-506, hsa-mir-507,
hsa-mir-508, hsa-mir-510, hsa-mir-511, hsa-mir-513b, hsa-mir-513c, hsa-mir-517a, hsa-mir-517c, hsa-mir-518b, hsa-mir-518c, hsa-mir-518e, hsa-mir-518f, hsa-mir-519b, hsa-mir-519c, hsa-mir-519d, hsa-mir-519e, hsa-mir-520a, hsa-mir-520b, hsa-mir-520c, hsa-mir-520d, hsa-mir-520e, hsa-mir-520f, hsa-mir-520g, hsa-mir-520h, hsa-mir-522, hsa-mir-523,
hsa-mir-524, hsa-mir-525, hsa-mir-526b, hsa-mir-527, hsa-mir-532, hsa-mir-539, hsa-mir-542, hsa-mir-544a, hsa-mir-544b, hsa-mir-545, hsa-mir-548b, hsa-mir-548c, hsa-mir-551a, hsa-mir-552, hsa-mir-557, hsa-mir-561, hsa-mir-564, hsa-mir-567, hsa-mir-569, hsa-mir-570, hsa-mir-571, hsa-mir-572, hsa-mir-574, hsa-mir-575, hsa-mir-577,
hsa-mir-582, hsa-mir-583, hsa-mir-584, hsa-mir-589, hsa-mir-590, hsa-mir-591, hsa-mir-592, hsa-mir-593, hsa-mir-595, hsa-mir-596, hsa-mir-598, hsa-mir-599, hsa-mir-600, hsa-mir-601, hsa-mir-602, hsa-mir-603, hsa-mir-605, hsa-mir-608, hsa-mir-610, hsa-mir-611, hsa-mir-612, hsa-mir-614, hsa-mir-615, hsa-mir-616, hsa-mir-617,
hsa-mir-619, hsa-mir-621, hsa-mir-622, hsa-mir-624, hsa-mir-625, hsa-mir-627, hsa-mir-628, hsa-mir-629, hsa-mir-630, hsa-mir-632, hsa-mir-633, hsa-mir-635, hsa-mir-636, hsa-mir-637, hsa-mir-638, hsa-mir-640, hsa-mir-641, hsa-mir-642a, hsa-mir-642b, hsa-mir-646, hsa-mir-647, hsa-mir-648, hsa-mir-650, hsa-mir-652, hsa-mir-654,
hsa-mir-655, hsa-mir-657, hsa-mir-658, hsa-mir-659, hsa-mir-660, hsa-mir-661, hsa-mir-662, hsa-mir-663a, hsa-mir-663b, hsa-mir-668, hsa-mir-671, hsa-mir-675, hsa-mir-708, hsa-mir-711, hsa-mir-718, hsa-mir-744, hsa-mir-758, hsa-mir-760, hsa-mir-765, hsa-mir-766, hsa-mir-767, hsa-mir-769, hsa-mir-873, hsa-mir-874, hsa-mir-885,
hsa-mir-922, hsa-mir-92b, hsa-mir-93, hsa-mir-933, hsa-mir-935, hsa-mir-938, hsa-mir-942, hsa-mir-944, hsa-mir-95, hsa-mir-96, hsa-mir-98, hsa-mir-99a, hsa-mir-99b
